Organism: Homo sapiens
Source: ChEA3 tissue library, endocrine glands
Content: genes co-expressed with the factor in samples of this tissue

Co-expressed genes (300):
PABPC1P4 RP11-420H19.3 AC093106.4 RP11-389O22.5 AC017083.2 RP11-25H11.1 RP11-3L10.3 USP50 RPL15P20 AC096649.1 RP11-1166P10.7 AC010492.5 PLSCR5 AC025750.5 CTD-2015H6.2 RP11-481K16.2 RP11-959F10.5 AC009362.2 RP11-115L11.1 IGBP1P1 RPL12P10 FASLG RPL12P25 RP1-228P16.7 HNRNPA1P22
HNRNPA1P38 RPL26P35 RPL5P10 RPL23AP71 NOXRED1 RP11-118H4.1 SNX29P1 AC018735.1 RP11-359H3.1 AL358852.1 CTD-2073O6.1 EIF3LP2 RP11-529H20.3 RP4-570O12.2 RP11-390K5.1 TMCO2 TUBB8P7 ABI3 AP000350.10 RPS27P23 SACK1C AC008065.1 LY86 ACTBP8 RP11-734J24.1
RSU1P2 JMJD4 FMO9P RPS4XP13 RPL23AP35 SELENOWP1 AC012501.3 AP000687.1 ACTBP14 LRRC3 RPL21P129 CTD-2124B8.2 ACTG1P14 ANKRD37 MYL12BP2 EEF1A1P24 TYROBP CYTH4 RPL36P2 RP11-23E10.4 STYXL1 ACTG1P20 AIMP2 RP11-330H6.5 RAD51B
AC079250.1 TREM2 TUBAP2 RPS11P5 NTAQ1 BORCS5 RPS4XP6 RHOG CD53 RP11-435F13.2 AC005480.1 ALKBH7 RPSAP4 MTND2P9 RPS26P28 ATXN7L1 ULK2 AC008753.3 GPX1 RP11-193E15.4 OSGEP AC096664.1 TMEM42 LAT2 LY6G5C
HTR1D RP11-175B9.3 ACTG1P15 UGT2A1 SAMD1 RPL5P17 RNASE6 MTRNR2L5 ARHGDIG PDE4B RPSAP19 OTOA AC010677.5 CTA-351J1.1 RP11-33O4.2 RP11-159H3.1 RPS27AP1 RASL12 LZIC RP11-383G10.3 ENOPH1 CTC-429P9.4 RP11-12M9.4 FNDC5 BLNK
PTMAP2 TLR3 RPS11P7 FUT2BP FTLP5 MILR1 RPSAP47 NFATC2 TTC16 C21orf58 PMVK H3P16 RPL23AP65 TSPAN19 YDJC FSCN3 FTH1P1 CSF2RA HERC2P4 SLC13A4 RP11-7F17.1 AC004813.1 TECRL PYHIN1 ACYP1
CDK10 ARMH3 RP11-34P1.2 BDH1 RPS3P6 HARBI1 EEF1A1P19 EEF1GP2 RP11-114H7.1 RP11-829H16.2 HLA-DRB3 HNRNPA1P39 LMNTD1 IDNK RPS15P5 HECW1 EEF1A1P22 RPL5P9 NHEJ1 ALDOAP2 ALOX5 HCCS ZNF134 RPL23AP57 GCSAML
NT5C3B TMEM267 MRPL48 PM20D2 DOK1 TRMT13 CAMKMT GIMAP5 PPCS LDHBP1 ZFAND2B CPPED1 INTS9 MTND5P10 FCGRT GTSF1 RP11-564A8.4 ADAM5 C1QC C1QB CYP2F1 FCER1G FBXO6 INTS14 SNX10
PTPN18 PARVG CD48 RP11-288H12.3 TIMM9 HNRNPA1P4 BANF1P3 GMCL1 PRMT2 TWF2 GIMAP4 CD68 RPL23AP63 TMEM18 RPS26P15 RP11-583F2.1 IRF2 CTC-539A10.7 YIPF1 RP11-298I3.5 RP11-778D9.4 RP11-691N7.6 EIF4EBP1 SP140L RP11-889L3.1
RP11-134K1.2 WBP2NL RPS3AP47 WNT9A ZNF227 DCXR MS4A6A PMS2P4 ADAMTS16 CTC-575D19.1 PLA2G2D FRG2 ENPP6 IFI27L2 QARS TESMIN CTC-484M2.1 SGMS1 ALS2 TMEM147 PRELID3A CST3 ACTBP2 RP11-203F10.6 CCDC120
LATS1 RPL3P7 AC007969.5 HMGXB4 AC073333.1 CHST15 RP11-343H5.4 LGI1 LIX1L ZNF786 MTATP8P1 TAC4 RPSAP75 FAM161B IMPDH1 CCR1 RP4-765C7.2 RBM18 GTF2IP7 AL049794.1 MTND5P12 APOC1P1 CNOT8 FTH1P4 CCDC142
FLT3LG ZW10 POTEKP IGBP1 RPL10AP6 FBXO11 ORC2 POTEG ABCA17P P2RX3 SRCIN1 NBDY RP11-665C16.9 NAP1L1P1 HAMP RP11-234A1.1 RNH1 ZNG1F RPL7P44 KCP EEF1A1P16 EEF1A1P9 AC016739.2 EEF1A1P8 DIRAS2

Transcription factor: ANHX (anomalous homeobox)
